Cell type: Fibrocartilage chondrocyte, Articular Cartilage
Species: Homo sapiens
Database: CellMarker 2.0
Papers: Single-cell RNA-seq analysis reveals the progression of human osteoarthritis. Annals of the rheumatic diseases 2019 (PMID 30026257)
Tissue: Articular Cartilage
Condition: normal

Marker genes (117):
- ADAMTS2 (ADAM metallopeptidase with thrombospondin type 1 motif 2): experiment (PMID 30026257)
- AHNAK (AHNAK nucleoprotein): experiment (PMID 30026257)
- AHR (aryl hydrocarbon receptor): experiment (PMID 30026257)
- ANGPTL1 (angiopoietin like 1): experiment (PMID 30026257)
- ANPEP (alanyl aminopeptidase, membrane): experiment (PMID 30026257)
- APOBEC3C (apolipoprotein B mRNA editing enzyme catalytic subunit 3C): experiment (PMID 30026257)
- AQP1 (aquaporin 1 (Colton blood group)): experiment (PMID 30026257)
- ATOX1 (antioxidant 1 copper chaperone): experiment (PMID 30026257)
- ATP5MC2 (ATP synthase membrane subunit c locus 2): reported as ATP5G2; experiment (PMID 30026257)
- ATP5ME (ATP synthase membrane subunit e): reported as ATP5I; experiment (PMID 30026257)
- ATP5PD (ATP synthase peripheral stalk subunit d): reported as ATP5H; experiment (PMID 30026257)
- BBLN (bublin coiled coil protein): reported as C9orf16; experiment (PMID 30026257)
- BLOC1S1 (biogenesis of lysosomal organelles complex 1 subunit 1): experiment (PMID 30026257)
- C1orf54 (chromosome 1 open reading frame 54): experiment (PMID 30026257)
- CADM1 (cell adhesion molecule 1): experiment (PMID 30026257)
- CAVIN3 (caveolae associated protein 3): reported as PRKCDBP; experiment (PMID 30026257)
- CCN5 (cellular communication network factor 5): reported as WISP2; experiment (PMID 30026257)
- CDH13 (cadherin 13): experiment (PMID 30026257)
- CERCAM (cerebral endothelial cell adhesion molecule): experiment (PMID 30026257)
- CLEC11A (C-type lectin domain containing 11A): experiment (PMID 30026257)
- COL14A1 (collagen type XIV alpha 1 chain): experiment (PMID 30026257)
- COL18A1 (collagen type XVIII alpha 1 chain): experiment (PMID 30026257)
- COL1A1 (collagen type I alpha 1 chain): experiment (PMID 30026257)
- COL1A2 (collagen type I alpha 2 chain): experiment (PMID 30026257)
- COL4A1 (collagen type IV alpha 1 chain): experiment (PMID 30026257)
- COL4A2 (collagen type IV alpha 2 chain): experiment (PMID 30026257)
- COL5A1 (collagen type V alpha 1 chain): experiment (PMID 30026257)
- COL6A3 (collagen type VI alpha 3 chain): experiment (PMID 30026257)
- CRABP2 (cellular retinoic acid binding protein 2): experiment (PMID 30026257)
- CXCL12 (C-X-C motif chemokine ligand 12): experiment (PMID 30026257)
- CYB5A (cytochrome b5 type A): experiment (PMID 30026257)
- DKK3 (dickkopf Wnt signaling pathway inhibitor 3): experiment (PMID 30026257)
- DPT (dermatopontin): experiment (PMID 30026257)
- DPYSL2 (dihydropyrimidinase like 2): experiment (PMID 30026257)
- DRAP1 (DR1 associated protein 1): experiment (PMID 30026257)
- EBF1 (EBF transcription factor 1): experiment (PMID 30026257)
- ECM1 (extracellular matrix protein 1): experiment (PMID 30026257)
- EHD2 (EH domain containing 2): experiment (PMID 30026257)
- EPHX1 (epoxide hydrolase 1): experiment (PMID 30026257)
- ESD (esterase D): experiment (PMID 30026257)
- FBN1 (fibrillin 1): experiment (PMID 30026257)
- FKBP1A (FKBP prolyl isomerase 1A): experiment (PMID 30026257)
- GNG11 (G protein subunit gamma 11): experiment (PMID 30026257)
- GPNMB (glycoprotein nmb): experiment (PMID 30026257)
- GSTK1 (glutathione S-transferase kappa 1): experiment (PMID 30026257)
- HCFC1R1 (host cell factor C1 regulator 1): experiment (PMID 30026257)
- HES1 (hes family bHLH transcription factor 1): experiment (PMID 30026257)
- HIGD2A (HIG1 hypoxia inducible domain family member 2A): experiment (PMID 30026257)
- ID1 (inhibitor of DNA binding 1): experiment (PMID 30026257)
- ID3 (inhibitor of DNA binding 3): experiment (PMID 30026257)
- IFI16 (interferon gamma inducible protein 16): experiment (PMID 30026257)
- IFI27 (interferon alpha inducible protein 27): experiment (PMID 30026257)
- IFI6 (interferon alpha inducible protein 6): experiment (PMID 30026257)
- IFITM2 (interferon induced transmembrane protein 2): experiment (PMID 30026257)
- IGFBP5 (insulin like growth factor binding protein 5): experiment (PMID 30026257)
- IGFBP6 (insulin like growth factor binding protein 6): experiment (PMID 30026257)
- IGFBP7 (insulin like growth factor binding protein 7): experiment (PMID 30026257)
- ISCU (iron-sulfur cluster assembly enzyme): experiment (PMID 30026257)
- LAMA4 (laminin subunit alpha 4): experiment (PMID 30026257)
- LEPROT (leptin receptor overlapping transcript): experiment (PMID 30026257)
- LGALS3BP (galectin 3 binding protein): experiment (PMID 30026257)
- LRRC15 (leucine rich repeat containing 15): experiment (PMID 30026257)
- LY6E (lymphocyte antigen 6 family member E): experiment (PMID 30026257)
- MARCKS (myristoylated alanine rich protein kinase C substrate): experiment (PMID 30026257)
- MGST3 (microsomal glutathione S-transferase 3): experiment (PMID 30026257)
- MMP2 (matrix metallopeptidase 2): experiment (PMID 30026257)
- MTRNR2L1 (MT-RNR2 like 1 (pseudogene)): experiment (PMID 30026257)
- MTRNR2L2 (MT-RNR2 like 2 (pseudogene)): experiment (PMID 30026257)
- MTRNR2L8 (MT-RNR2 like 8 (pseudogene)): experiment (PMID 30026257)
- MTRNR2L9 (MT-RNR2 like 9 (pseudogene)): experiment (PMID 30026257)
- MXRA8 (matrix remodeling associated 8): experiment (PMID 30026257)
- MYL9 (myosin light chain 9): experiment (PMID 30026257)
- NDUFS8 (NADH:ubiquinone oxidoreductase core subunit S8): experiment (PMID 30026257)
- NOTCH3 (notch receptor 3): experiment (PMID 30026257)
- OLFML2B (olfactomedin like 2B): experiment (PMID 30026257)
- OLFML3 (olfactomedin like 3): experiment (PMID 30026257)
- PDGFRA (platelet derived growth factor receptor alpha): experiment (PMID 30026257)
- PDGFRB (platelet derived growth factor receptor beta): experiment (PMID 30026257)
- PDGFRL (platelet derived growth factor receptor like): experiment (PMID 30026257)
- PDLIM2 (PDZ and LIM domain 2): experiment (PMID 30026257)
- PHPT1 (phosphohistidine phosphatase 1): experiment (PMID 30026257)
- PLEC (plectin): experiment (PMID 30026257)
- PLTP (phospholipid transfer protein): experiment (PMID 30026257)
- POSTN (periostin): experiment (PMID 30026257)
- PPIC (peptidylprolyl isomerase C): experiment (PMID 30026257)
- PRRX1 (paired related homeobox 1): experiment (PMID 30026257)
- PRSS23 (serine protease 23): experiment (PMID 30026257)
- PSME1 (proteasome activator subunit 1): experiment (PMID 30026257)
- PTN (pleiotrophin): experiment (PMID 30026257)
- RAB13 (RAB13, member RAS oncogene family): experiment (PMID 30026257)
- RAB31 (RAB31, member RAS oncogene family): experiment (PMID 30026257)
- RSU1 (Ras suppressor protein 1): experiment (PMID 30026257)
- S100A4 (S100 calcium binding protein A4): experiment (PMID 30026257)
- SCP2 (sterol carrier protein 2): experiment (PMID 30026257)
- SELENOW (selenoprotein W): reported as SEPW1; experiment (PMID 30026257)
- SERPINF1 (serpin family F member 1): experiment (PMID 30026257)
- SERPINH1 (serpin family H member 1): experiment (PMID 30026257)
- SFXN3 (sideroflexin 3): experiment (PMID 30026257)
- SLIT3 (slit guidance ligand 3): experiment (PMID 30026257)
- SPARCL1 (SPARC like 1): experiment (PMID 30026257)
- SPRY1 (sprouty RTK signaling antagonist 1): experiment (PMID 30026257)
- SRPX (sushi repeat containing protein X-linked): experiment (PMID 30026257)
- SULF1 (sulfatase 1): experiment (PMID 30026257)
- TCEAL8 (transcription elongation factor A like 8): experiment (PMID 30026257)
- TCEAL9 (transcription elongation factor A like 9): reported as WBP5; experiment (PMID 30026257)
- TCF4 (transcription factor 4): experiment (PMID 30026257)
- TGFBI (transforming growth factor beta induced): experiment (PMID 30026257)
- THY1 (Thy-1 cell surface antigen): experiment (PMID 30026257)
- TMEM119 (transmembrane protein 119): experiment (PMID 30026257)
- TMEM50A (transmembrane protein 50A): experiment (PMID 30026257)
- TMSB4X (thymosin beta 4 X-linked): experiment (PMID 30026257)
- TPM1 (tropomyosin 1): experiment (PMID 30026257)
- TRAPPC1 (trafficking protein particle complex subunit 1): experiment (PMID 30026257)
- UACA (uveal autoantigen with coiled-coil domains and ankyrin repeats): experiment (PMID 30026257)
- VAMP5 (vesicle associated membrane protein 5): experiment (PMID 30026257)
- ZFP36L1 (ZFP36 like 1 zinc finger CCCH-type): experiment (PMID 30026257)
- ZFP36L2 (ZFP36 like 2 zinc finger CCCH-type): experiment (PMID 30026257)
